Set: 15985538-Table1
Species: Homo sapiens
Database: Harmonizome dataset GeneSigDB Published Gene Signatures
Study: PMID:15985538
Link: http://genesigdb.org/genesigdb/signaturedetail.jsp?signatureId=15985538-Table1
Set type: PubMedID
Association: gene-PubMedID associations by PubMedID of publication reporting gene signature
Measurement: association by data aggregation

Genes (69):
- DNAJB1 (DnaJ heat shock protein family (Hsp40) member B1)
- SERPINI1 (serpin family I member 1)
- MNDA (myeloid cell nuclear differentiation antigen)
- IFI16 (interferon gamma inducible protein 16)
- DUSP1 (dual specificity phosphatase 1)
- GCH1 (GTP cyclohydrolase 1)
- ABCD2 (ATP binding cassette subfamily D member 2)
- FGF7 (fibroblast growth factor 7)
- H2AC4 (H2A clustered histone 4)
- TFRC (transferrin receptor)
- MVD (mevalonate diphosphate decarboxylase)
- TMEM45A (transmembrane protein 45A)
- DBP (D-box binding PAR bZIP transcription factor)
- ID2 (inhibitor of DNA binding 2)
- DCN (decorin)
- GADD45B (growth arrest and DNA damage inducible beta)
- CLU (clusterin)
- ELOVL6 (ELOVL fatty acid elongase 6)
- ECHS1 (enoyl-CoA hydratase, short chain 1)
- FOXF2 (forkhead box F2)
- CRABP2 (cellular retinoic acid binding protein 2)
- SLFN12L (schlafen family member 12 like)
- BCKDHB (branched chain keto acid dehydrogenase E1 subunit beta)
- PPP1R15A (protein phosphatase 1 regulatory subunit 15A)
- HGF (hepatocyte growth factor)
- NR1D1 (nuclear receptor subfamily 1 group D member 1)
- NGF (nerve growth factor)
- ACTA2 (actin alpha 2, smooth muscle)
- PPARG (peroxisome proliferator activated receptor gamma)
- HTATIP2 (HIV-1 Tat interactive protein 2)
- IFRD1 (interferon related developmental regulator 1)
- S100A8 (S100 calcium binding protein A8)
- GLA (galactosidase alpha)
- PLAT (plasminogen activator, tissue type)
- EIF1AX (eukaryotic translation initiation factor 1A X-linked)
- HMGCR (3-hydroxy-3-methylglutaryl-CoA reductase)
- HP (haptoglobin)
- GML (glycosylphosphatidylinositol anchored molecule like)
- DNAJB9 (DnaJ heat shock protein family (Hsp40) member B9)
- CXCL5 (C-X-C motif chemokine ligand 5)
- PROCR (protein C receptor)
- BTG2 (BTG anti-proliferation factor 2)
- CD1D (CD1d molecule)
- XDH (xanthine dehydrogenase)
- LYZ (lysozyme)
- DYNLT2 (dynein light chain Tctex-type 2)
- ACSL1 (acyl-CoA synthetase long chain family member 1)
- PRNP (prion protein (Kanno blood group))
- KNG1 (kininogen 1)
- PEA15 (proliferation and apoptosis adaptor protein 15)
- MKNK2 (MAPK interacting serine/threonine kinase 2)
- FOXG1 (forkhead box G1)
- TGM3 (transglutaminase 3)
- LCN2 (lipocalin 2)
- ORM1 (orosomucoid 1)
- LPL (lipoprotein lipase)
- GADD45G (growth arrest and DNA damage inducible gamma)
- SERPINB2 (serpin family B member 2)
- FOS (Fos proto-oncogene, AP-1 transcription factor subunit)
- TRIB3 (tribbles pseudokinase 3)
- CD47 (CD47 molecule)
- PER2 (period circadian regulator 2)
- CD68 (CD68 molecule)
- PTX3 (pentraxin 3)
- ID3 (inhibitor of DNA binding 3)
- NSDHL (NAD(P) dependent 3-beta-hydroxysteroid dehydrogenase NSDHL)
- ADSS1 (adenylosuccinate synthase 1)
- ELMOD3 (ELMO domain containing 3)
- DDIT3 (DNA damage inducible transcript 3)
